# negative regulation of calcium ion-dependent exocytosis

Organism: Rattus norvegicus
Source: Gene Ontology annotations
Aspect: biological process
Evidence codes: IBA biological aspect of ancestor; IC inferred by curator; IDA direct assay; IEA electronic annotation; IMP mutant phenotype; ISO sequence orthology

Any process that stops, prevents, or reduces the frequency, rate or extent of calcium ion-dependent exocytosis.

Genes annotated directly (11):
- Adra2a (adrenoceptor alpha 2A): involved in, IMP PMID:19965390
- Cbarp (CACN subunit beta associated regulatory protein): involved in, IBA; IEA; ISO
- Gnai2 (G protein subunit alpha i2): involved in, IMP PMID:11533141
- Notch1 (notch receptor 1): acts upstream of or within, ISO
- Pou5f1 (POU class 5 homeobox 1): acts upstream of or within, ISO
- Ppp3ca (protein phosphatase 3 catalytic subunit alpha): involved in, IC PMID:19965390
- Rap1b (RAP1B, member of RAS oncogene family): acts upstream of or within, ISO
- Rest (RE1-silencing transcription factor): involved in, IMP PMID:21536750
- Stxbp3 (syntaxin binding protein 3): involved in, IEA; ISO
- Syt4 (synaptotagmin 4): involved in, IDA PMID:21551071
- Trim9 (tripartite motif-containing 9): involved in, IDA PMID:11524423; IMP PMID:11524423

Further genes annotated to more specific terms (1):
- Cdk5 (cyclin-dependent kinase 5)

Identifier: GO:0045955
Synonyms: down regulation of calcium ion-dependent exocytosis; down-regulation of calcium ion-dependent exocytosis; downregulation of calcium ion-dependent exocytosis
Parent terms: is a regulation of calcium ion-dependent exocytosis; is a negative regulation of regulated secretory pathway
Regulates: negatively regulates calcium-ion regulated exocytosis
Child terms with annotated genes: negative regulation of calcium ion-dependent exocytosis of neurotransmitter (1); negative regulation of dense core granule exocytosis (2)
